Organism: Homo sapiens
Source: Harmonizome dataset GeneRIF Biological Term Annotations
Set type: biological term
Association: gene-biological term associations from literature-supported statements describing functions of genes
Measurement: association by literature curation

Genes (15):
ALAS2, CP, CYBRD1, CYP1A2, FECH, GSTM1, HAMP, HFE, HJV, HMBS, PPOX, SLC40A1, TFRC, UROD, UROS

Gene set: porphyria
An inherited metabolic disorder that involves certain enzymes in the heme bio-synthetic pathway resulting in the overproduction and accumulation of the porphyrins. (Human Disease Ontology, DOID_13268)
